GO term: regulation of protein localization to nucleus
Species: Drosophila melanogaster
Database: Gene Ontology annotations
Description: Any process that modulates the frequency, rate or extent of protein localization to nucleus.
Identifier: GO:1900180
Synonyms: regulation of protein localisation to nucleus; regulation of protein localization in cell nucleus; regulation of protein localization in nucleus
Parent terms: is a regulation of protein localization
Regulates: regulates protein localization to nucleus
Child terms with annotated genes: regulation of protein import into nucleus (10); negative regulation of protein localization to nucleus (4); positive regulation of protein localization to nucleus (6)
Aspect: biological process
Evidence codes: IMP mutant phenotype

Genes annotated directly (1):
- pros (prospero): involved in, IMP PMID:12529405

Further genes annotated to more specific terms (13):
- tim (timeless)
- Klp64D (Kinesin-like protein at 64D)
- sgg (shaggy)
- S6kII (Ribosomal protein S6 kinase II)
- rdx (roadkill)
- Nup154 (Nucleoporin 154kD)
- Parp1 (Poly-(ADP-ribose) polymerase 1)
- CG5445 (uncharacterized protein)
- wts (warts)
- rempA (reduced mechanoreceptor potential A)
- p53 (p53)
- Nup358 (Nucleoporin 358kD)
- tamo (tamo)
